Ssh1 translocon complex
Canis lupus familiaris, Gene Ontology annotations

A translocon complex that contains a core heterotrimer of alpha, beta and gamma subunits, and may contain additional proteins (translocon-associated proteins or TRAPs); in budding yeast the core proteins are Ssh1p, Sbh2p, and Sss1p. The Ssh1 translocon complex is involved in the cotranslational pathway of protein transport across the ER membrane, and recognizes proteins bearing strongly hydrophobic signal sequences.

Identifier: GO:0071261
Parent terms: is a translocon complex
Aspect: cellular component
Evidence codes: IBA biological aspect of ancestor

Genes annotated directly (2):
- LOC119881676 (protein transport protein Sec61 subunit gamma-like): part of, IBA
- SEC61G (SEC61 translocon subunit gamma): part of, IBA
